cell envelope sec protein transport complex
Homo sapiens, Harmonizome dataset COMPARTMENTS Text-mining Protein Localization Evidence Scores

A transmembrane protein complex involved in the translocation of proteins across the cytoplasmic membrane. In Gram-negative bacteria, Sec-translocated proteins are subsequently secreted via the type II, IV, or V secretion systems. Sec complex components include SecA, D, E, F, G, Y and YajC. (Gene Ontology, GO_0031522)

Set type: cellular component
Association: protein-cellular component associations from automated text-mining of biomedical literature
Measurement: association by text-mining

Genes (8):
ASPH, CLPP, STXBP1, ACTA1, CHIA, HSPD1, ANK1, DNAH8
